Organism: Homo sapiens
Source: Enrichr library Tissue Protein Expression from ProteomicsDB
Set type: proteins with high abundance in a cell line or tissue by mass spectrometry
Resource: https://www.proteomicsdb.org/

Genes (301):
ABCA3, ABCC8, ACSM1, ADAM19, ADCY5, ADRB2, AFAP1, AKTIP, ANKRD45, ANKRD53, ANKZF1, ARHGEF19, ARL4A, ARLN, ARSL, ASB7, BEGAIN, BEND5, BHLHA9, BLTP3A, BRPF3, C10orf120, C11orf96, C16orf96, C18orf32,
C1orf21, C1QTNF7, C3orf38, C5orf58, C6orf47, CAMK4, CARD14, CBX7, CCBE1, CCDC127, CCDC13, CCDC8, CCIN, CD200, CDC37L1, CDC42EP3, CDC42SE2, CDK2AP1, CEACAM7, CELSR3, CEP135, CEP57, CHFR, CHN2, CISD3,
CLASRP, CLCN6, CLEC11A, CLVS2, CNST, COL4A5, COX7B, CYP4V2, CYTH3, DDX19A, DDX55, DEGS1, DENND2A, DLG5, DNAJB5, DRC12, DRC4, DSTYK, DTX3, DUSP19, EAPP, ECE2, EIF5A2, EPHA3, ERC2,
ETV3, FAIM2, FAM110C, FAM184B, FAM241B, FAM89B, FANCL, FBXO17, FBXO44, FOLH1B, FST, FXYD1, GAL, GNA12, GRID2IP, GRIN3B, GTF2B, GZMK, HAO2, HAS1, HDAC9, HERC6, HOGA1, HPDL, HYCC1,
IFFO1, IFT74, IGHE, INPP5F, IP6K1, IPMK, ISCA1, ISLR2, ITGB1BP2, IZUMO4, JAG1, JMY, KANK1, KAT5, KDM5D, KIAA1671, KIAA1958, KIF21B, KIF27, KIF5A, KIRREL3-AS3, KLHL1, KRABD3, LBH, LINC03041,
LIPI, LMAN1L, LMBRD1, LMF1, LRFN2, LRGUK, LRMDA, LRP5, LRRC17, LTC4S, LYRM1, MAGI2, MANBAL, MAP3K6, MAPK8IP3, MCFD2, MCM8, MCM9, MDP1, METTL27, MGARP, MID1, MMS22L, MNAT1, MOB3C,
MOG, MPP7, MTRR, MTUS1, MUSTN1, MYH15, MYH3, MYH4, MYH6, MYO10, MYO1H, NACA2, NBPF7P, NCOA4, NDC80, NDUFV3, NEK4, NEK5, NFE2L3, NFKBIB, NFXL1, NINJ2, NLRP12, NME2P1, NOL12,
NTAQ1, NUF2, NYAP2, OLFML2B, OR2AJ1, OR4C6, OSBP2, PADI3, PARD3B, PARP16, PARP6, PBK, PCDHB5, PCDHGA10, PCLO, PCP4L1, PDE4D, PDE6C, PDPN, PEAK3, PEG3, PEX1, PHF14, PIGC, PIP4P2,
PKIG, PLA2G4C, PLAGL2, PLEKHG2, PLEKHG6, PLEKHO1, PLET1, PNCK, PNISR, POLA2, POM121B, PPFIA3, PPP1R11, PPP1R3G, PPP4R4, PRDM16, PRKCE, PRRC2A, QTGAL, RAB9B, RAD51B, RAD54L, RASL10A, RASL12, RBMXL3,
RHBDD1, RLIG1, RNF7, RP9, RPGRIP1, RPGRIP1L, RPS6KB2, RREB1, RRP15, RSPH1, RXYLT1, RYR2, S100A3, S100PBP, SACK1B, SCAI, SCUBE1, SEC22C, SEMA5B, SETD1B, SETDB2, SFSWAP, SHQ1, SLC22A16, SLC25A35,
SLC6A18, SLC71A2, SLC8A1, SNAPC4, SNX33, SORCS2, SOX6, SPOCD1, SSX5, SYNC, TAS1R2, TCEAL8, TENT5D, TEX261, TGFB3, TGIF2LX, TMEM35B, TNFRSF13C, TNNC1, TOMM6, TP53INP2, TRIM35, TRPC3, TRPC5, TSEN15,
TSHZ2, TSPAN2, TSR2, TTLL5, TUSC2, TXNL4A, USP54, WDSUB1, WFIKKN1, WNT4, XKR3, YPEL5, ZBTB12, ZFYVE27, ZMAT2, ZNF22, ZNF248, ZNF394, ZNF462, ZNF483, ZNF654, ZNF679, ZNF770, ZNF835, ZNF840P,
ZNHIT6

Gene set: prostate gland
